Organism: Rattus norvegicus
Source: Gene Ontology annotations
Aspect: molecular function
Evidence codes: IEA electronic annotation

Genes annotated directly: enables, IEA (4):
Ckb, Ckm, Ckmt1, Ckmt2

Further genes annotated to more specific terms (3):
Map4k4 Nme1 Nme2

GO term: phosphotransferase activity, nitrogenous group as acceptor
Catalysis of the transfer of a phosphorus-containing group from one compound (donor) to a nitrogenous group (acceptor).
Identifier: GO:0016775
Parent terms: is a transferase activity, transferring phosphorus-containing groups
Child terms with annotated genes: creatine kinase activity (5); protein histidine kinase activity (2)
